Organism: Drosophila melanogaster
Source: Gene Ontology annotations
Aspect: molecular function
Evidence codes: IBA biological aspect of ancestor; IEA electronic annotation; ISS sequence or structural similarity

Genes annotated directly (1):
- CG9674 (uncharacterized protein): enables, IEA; ISS; IBA

GO term: glutamate synthase (NADH) activity
Catalysis of the reaction: 2 L-glutamate + NAD+ = 2-oxoglutarate + L-glutamine + H+ + NADH.
Identifier: GO:0016040
Parent terms: is a glutamate synthase activity
